Organism: Homo sapiens
Source: Harmonizome
curated annotations of genes with biological processes

epinephrine metabolic process: ATP7A, TH
  The chemical reactions and pathways involving epinephrine, a hormone produced by the medulla of the adrenal glands that increases heart activity, improves the power and prolongs the action of muscles, and increases the rate and depth of breathing. It is synthesized by the methylation of norepinephrine. (Gene Ontology, GO_0042414)
immune response-inhibiting signal transduction: CD33, HLA-G, LILRB1, LILRB2
  The cascade of processes by which a signal interacts with a receptor, causing a change in the level or activity of a second messenger or other downstream target, and ultimately leading to inhibition of an immune response. (Gene Ontology, GO_0002765)
cellular response to rapamycin: AKT1, GOLPH3, LARP1
ribonucleoside diphosphate catabolic process: NUDT5
  The chemical reactions and pathways resulting in the breakdown of a ribonucleoside diphosphate, a compound consisting of a nucleobase linked to a ribose sugar esterified with diphosphate on the sugar. (Gene Ontology, GO_0009191)
zeaxanthin biosynthetic process: RPE65
cyclic nucleotide catabolic process: PDE2A, PDE4A, PDE9A
  The chemical reactions and pathways resulting in the breakdown of a cyclic nucleotide, a nucleotide in which the phosphate group is in diester linkage to two positions on the sugar residue. (Gene Ontology, GO_0009214)
negative regulation of hemopoiesis: IL17D, TSC22D1
  Any process that stops, prevents or reduces the frequency, rate or extent of hemopoiesis. (Gene Ontology, GO_1903707)
meiotic recombination checkpoint signaling: HORMAD1, RRAD, TRIP13
dTMP biosynthetic process: DCTD, DUT, TYMS
  The chemical reactions and pathways resulting in the formation of dTMP, deoxyribosylthymine monophosphate (2'-deoxyribosylthymine 5'-phosphate). (Gene Ontology, GO_0006231)
sucrose catabolic process: PMEL
  The chemical reactions and pathways resulting in the breakdown of sucrose, the disaccharide fructofuranosyl-glucopyranoside. (Gene Ontology, GO_0005987)
peptidyl-lysine deacetylation: HDAC4, HDAC9, SIRT2, SIRT3, SIRT4
  The removal of an acetyl group from an acetylated lysine residue in a peptide or protein. (Gene Ontology, GO_0034983)
bone cell development: ANXA2, ATP6AP1, FOXP1
  The process whose specific outcome is the progression of a bone cell over time, from initial commitment of the cell to a specific fate, to the fully functional differentiated cell. (Gene Ontology, GO_0098751)
CD4-positive, alpha-beta T cell differentiation: CTSL, RSAD2, TOX
  The process in which a relatively unspecialized T cell acquires specialized features of a mature CD4-positive, alpha-beta T cell. (Gene Ontology, GO_0043367)
alanine catabolic process: AGXT, DAO
  The chemical reactions and pathways resulting in the breakdown of alanine, 2-aminopropanoic acid. (Gene Ontology, GO_0006524)
cardiac jelly development: BMP2, BMP4, TBX2, TBX3
regulation of lipid kinase activity: EEF1A2, RB1, RBL1, RBL2
  Any process that modulates the frequency, rate or extent of lipid kinase activity, the catalysis of the transfer of a phosphate group, usually from ATP, to a simple or complex lipid. (Gene Ontology, GO_0043550)
calcium-dependent self proteolysis: CAPN3
response to ultrasound: KCNK4
negative regulation of nuclease activity: ABCE1, DFFA, NEIL1, TERF1, TERF2
  Any process that stops or reduces the rate of nuclease activity, the hydrolysis of ester linkages within nucleic acids. (Gene Ontology, GO_0032074)
protein lipidation involved in autophagosome assembly: IRGM
Fas signaling pathway: CASP8AP2, FASN
  A series of molecular signals initiated by the binding of a ligand to the receptor Fas on the surface of the cell, and ending with regulation of a downstream cellular process, e.g. transcription. Fas is a death domain-containing member of the tumor necrosis factor receptor (TNFR) superfamily. (Gene Ontology, GO_0036337)
pilomotor reflex: HPN
  The reflex process in which the arrectores pilorum (hair follicle) muscles contract and cause the hair to stand erect. (Gene Ontology, GO_0097195)
NK T cell lineage commitment: TOX
respiratory chain complex II assembly: SDHAF1, SDHAF2, SDHAF3, SDHAF4
  The aggregation, arrangement and bonding together of a set of components to form respiratory chain complex II. (Gene Ontology, GO_0034552)
embryonic nail plate morphogenesis: MSX1
  The process, occurring in the embryo, by which the anatomical structures of a nail plate are generated and organized. The nail plate is the hard and translucent portion of the nail, composed of keratin, and serves to protect the tips of digits. (Gene Ontology, GO_0035880)
cellular response to oleic acid: DGAT2
  Any process that results in a change in state or activity of a cell (in terms of movement, secretion, enzyme production, gene expression, etc.) as a result of an oleic acid stimulus. (Gene Ontology, GO_0071400)
metanephric nephron epithelium development: OSR1, POU3F3
  The process whose specific outcome is the progression of the metanephric nephron epithelium over time, from its formation to the mature structure. An epithelium is a tissue that covers the internal or external surfaces of an anatomical structure. The metanephric nephron epithelium is a tissue that covers the surface of a nephron in the metanephros. (Gene Ontology, GO_0072243)
regulation of macrophage fusion: ADAM9, DCSTAMP, TREM2, TYROBP
  Any process that modulates the frequency, rate or extent of macrophage fusion. (Gene Ontology, GO_0034239)
tetrahydrofolate biosynthetic process: DHFR, DHFR2, MTHFD1, MTHFD1L
  The chemical reactions and pathways resulting in the formation of tetrahydrofolate, 5,6,7,8-tetrahydrofolic acid, a folate derivative bearing additional hydrogens on the pterin group. (Gene Ontology, GO_0046654)
somatic muscle development: NEB, NKD1, PPP2R3A
  The process whose specific outcome is the progression of the somatic muscle over time, from its formation to the mature structure. Somatic muscles are striated muscle structures that connect to the exoskeleton or cuticle. (Gene Ontology, GO_0007525)

Collection: GO Biological Process Annotations 2025
